peroxisome
Homo sapiens, Gene Ontology annotations

A small organelle enclosed by a single membrane, and found in most eukaryotic cells. Contains peroxidases and other enzymes involved in a variety of metabolic processes including free radical detoxification, lipid catabolism and biosynthesis, and hydrogen peroxide metabolism.

Identifier: GO:0005777
Parent terms: is a microbody
Child terms with annotated genes: peroxisomal membrane (64); peroxisomal matrix (51)
Aspect: cellular component
Evidence codes: EXP inferred from experiment; IBA biological aspect of ancestor; IDA direct assay; IEA electronic annotation; IMP mutant phenotype; ISS sequence or structural similarity; NAS non-traceable author statement; TAS traceable author statement

Genes annotated directly (93):
- GSTK1 (glutathione S-transferase kappa 1): is active in, IBA | located in, IDA; IDA PMID:14742434; IEA
- ACOT4 (acyl-CoA thioesterase 4): is active in, IBA | located in, IDA PMID:16141203; IDA PMID:16940157; IEA
- FAR1 (fatty acyl-CoA reductase 1): located in, IDA; IDA PMID:20071337; IEA
- PEX1 (peroxisomal biogenesis factor 1): located in, IDA; IDA PMID:16854980; IEA
- AOC1 (amine oxidase copper containing 1): located in, NAS PMID:1356107
- ACAA1 (acetyl-CoA acyltransferase 1): is active in, IDA PMID:22057399; IDA PMID:25538232; IBA | located in, IDA; IDA (part of skin fibroblast) PMID:1347505; IDA (part of testis; part of Sertoli cell; part of Leydig cell; part of testis) PMID:17881773; IDA PMID:19479899; 4 more
- VIM (vimentin): located in, IDA (part of testis; part of Sertoli cell) PMID:17881773
- CROT (carnitine O-octanoyltransferase): is active in, IBA | located in, NAS PMID:10486279; IDA PMID:21619872; IEA
- MYO5A (myosin VA): colocalizes with, IDA PMID:24006491
- URAD (ureidoimidazoline (2-oxo-4-hydroxy-4-carboxy-5-) decarboxylase): is active in, IBA | located in, IEA
- ACOX1 (acyl-CoA oxidase 1): is active in, IDA PMID:32169171; IBA | located in, IDA (part of testis; part of Sertoli cell) PMID:17881773; IDA PMID:7876265; IDA PMID:8117268; IDA (part of liver) PMID:8943006; 1 more
- MFF (mitochondrial fission factor): is active in, IBA | located in, IDA PMID:18353969; IDA PMID:23921378; IEA
- CAT (catalase): is active in, IDA PMID:8769411; IBA | located in, IDA PMID:18379038; IDA (part of fibroblast) PMID:19479899; IDA PMID:19479899; IDA (part of epithelial cell of proximal tubule) PMID:2895531; 2 more
- MUL1 (mitochondrial E3 ubiquitin protein ligase 1): located in, IDA PMID:18207745; IEA
- MLYCD (malonyl-CoA decarboxylase): located in, IDA PMID:10417274; IDA PMID:10455107; IEA
- PEX14 (peroxisomal biogenesis factor 14): located in, IDA; IDA PMID:16449325; IDA (part of testis) PMID:17881773; IDA PMID:19197237; 2 more
- PEX19 (peroxisomal biogenesis factor 19): located in, IDA; IDA PMID:19114594; IEA; ISS
- ALDH3A2 (aldehyde dehydrogenase 3 family member A2): located in, IDA PMID:17510064
- FIS1 (fission, mitochondrial 1): located in, IDA PMID:18782765; IDA (part of hepatocyte) PMID:20451243; IDA PMID:23921378; IEA; 1 more
- CRAT (carnitine O-acetyltransferase): is active in, IBA | located in, IDA PMID:2351134; IEA
- ACOX2 (acyl-CoA oxidase 2): is active in, IBA | located in, IDA (part of liver) PMID:2079609; IMP PMID:27884763; IDA (part of liver) PMID:8943006; IEA; 1 more
- SLC25A17 (solute carrier family 25 member 17): located in, IDA; IDA PMID:9874197
- DEPP1 (DEPP autophagy regulator 1): located in, IDA PMID:25261981; IEA
- AGPS (alkylglycerone phosphate synthase): is active in, IBA | located in, IDA; IDA PMID:10415121; IDA PMID:9553082; ISS; 1 more
- HMGCL (3-hydroxy-3-methylglutaryl-CoA lyase): located in, IDA PMID:12464283; IDA PMID:9869651; ISS; IEA
- ACAD11 (acyl-CoA dehydrogenase family member 11): located in, IDA PMID:40537578; ISS; IEA
- PIPOX (pipecolic acid and sarcosine oxidase): is active in, IBA | located in, IDA PMID:10642506; IEA
- PEX11G (peroxisomal biogenesis factor 11 gamma): located in, IDA PMID:20826455
- MPV17L (MPV17 mitochondrial inner membrane protein like): located in, IDA PMID:16631601
- HACL1 (2-hydroxyacyl-CoA lyase 1): is active in, IBA | located in, IDA PMID:10468558; IDA PMID:14561759; IDA PMID:21708296; IDA PMID:28289220; 1 more
- ACOXL (acyl-CoA oxidase like): is active in, IBA | located in, IEA
- CD33 (CD33 molecule): located in, EXP PMID:28747436; IDA PMID:28747436; IEA
- IDH1 (isocitrate dehydrogenase (NADP(+)) 1): is active in, IBA | located in, IDA PMID:10521434; IEA
- PEX10 (peroxisomal biogenesis factor 10): located in, IDA PMID:9922452
- TYSND1 (trypsin like peroxisomal matrix peptidase 1): is active in, IBA | located in, IDA PMID:22002062; IEA
- BAAT (bile acid-CoA:amino acid N-acyltransferase): is active in, IBA | located in, IDA (part of hepatocyte) PMID:17256745; ISS; IEA
- LACC1 (laccase domain multifunctional purine nucleosidase 1): is active in, IBA | located in, IDA PMID:27478939; IDA PMID:27959965; IEA
- PHYH (phytanoyl-CoA 2-hydroxylase): is active in, IBA | located in, IDA PMID:9326939; IEA
- DECR2 (2,4-dienoyl-CoA reductase 2): is active in, IBA | located in, ISS; IEA
- AMACR (alpha-methylacyl-CoA racemase): located in, IDA; EXP PMID:11060344; IDA PMID:11060344; IDA PMID:11060359; 2 more
- PEX26 (peroxisomal biogenesis factor 26): is active in, IBA | located in, IDA PMID:15858711; IDA PMID:16257970; IDA PMID:16763195
- ABCD2 (ATP binding cassette subfamily D member 2): located in, IDA PMID:10196381; IDA PMID:10329405; IDA PMID:21145416; IEA
- SZT2 (SZT2 subunit of KICSTOR complex): is active in, IBA | located in, IEA; ISS; ISS (part of neuron) PMID:20045724
- MAVS (mitochondrial antiviral signaling protein): located in, EXP PMID:20451243; IEA
- PXMP4 (peroxisomal membrane protein 4): located in, IDA
- ABCD3 (ATP binding cassette subfamily D member 3): located in, IDA; IDA PMID:10704444; IDA PMID:11453642; IDA PMID:16344115; 7 more
- PEX7 (peroxisomal biogenesis factor 7): located in, IDA PMID:9090382
- ABCD4 (ATP binding cassette subfamily D member 4): located in, IDA PMID:14533738; IDA PMID:9302272
- DDO (D-aspartate oxidase): is active in, IDA PMID:37805834 | located in, IDA PMID:1991137; IDA PMID:33650155; NAS PMID:9820813; IEA
- VWA8 (von Willebrand factor A domain containing 8): located in, EXP PMID:30204880; IDA PMID:30204880; IEA
- PRDX5 (peroxiredoxin 5): is active in, IBA | located in, IDA PMID:10521424; IDA PMID:10751410
- ISOC1 (isochorismatase domain containing 1): located in, ISS PMID:14561759
- KCNIP4 (potassium voltage-gated channel interacting protein 4): located in, IDA PMID:22057399; IEA
- DHRS4 (dehydrogenase/reductase 4): is active in, IBA | located in, IDA PMID:17230527; IEA
- ACBD5 (acyl-CoA binding domain containing 5): is active in, IBA | located in, IDA; IDA PMID:24535825
- HAO2 (hydroxyacid oxidase 2): located in, EXP PMID:10777549; IEA
- IDI2 (isopentenyl-diphosphate delta isomerase 2): is active in, IBA | located in, IDA PMID:17202134; IEA
- LONP2 (lon peptidase 2, peroxisomal): is active in, IBA | located in, IDA PMID:14561759; IDA PMID:18281296; IDA PMID:22002062; IEA
- PEX6 (peroxisomal biogenesis factor 6): located in, IDA PMID:11439091; IDA PMID:16854980
- PEX12 (peroxisomal biogenesis factor 12): located in, IDA PMID:9922452
- PEX11A (peroxisomal biogenesis factor 11 alpha): located in, IDA PMID:18782765; IDA PMID:19114594; IDA PMID:20826455; IDA PMID:9922452
- PXT1 (peroxisomal testis enriched protein 1): located in, IEA; ISS PMID:18160785
- ACOX3 (acyl-CoA oxidase 3, pristanoyl): is active in, IBA | located in, IDA (part of lobe of liver) PMID:8993592; IEA
- FDPS (farnesyl diphosphate synthase): located in, IDA PMID:17198737
- PEX11B (peroxisomal biogenesis factor 11 beta): located in, IDA PMID:10704444; IDA PMID:20826455; IDA PMID:9922452
- ACOT6 (acyl-CoA thioesterase 6): is active in, IBA | located in, IEA
- PEX13 (peroxisomal biogenesis factor 13): located in, IDA; IDA PMID:11829486; IDA (part of testis) PMID:17881773; IEA
- HSDL2 (hydroxysteroid dehydrogenase like 2): located in, IDA PMID:19703561; IEA
- TRIM37 (tripartite motif containing 37): located in, IDA PMID:11938494
- IDE (insulin degrading enzyme): located in, TAS PMID:10684867; IDA PMID:9231799
- AGXT (alanine--glyoxylate aminotransferase): is active in, IBA | located in, IDA PMID:10960483; IDA PMID:12777626; IDA PMID:1703535; EXP PMID:23229545; 6 more
- EPHX2 (epoxide hydrolase 2): is active in, NAS PMID:24681163; IBA | located in, IDA (part of hepatocyte; part of metanephric proximal tubule) PMID:16314446; IDA PMID:18513744; IEA
- PEX16 (peroxisomal biogenesis factor 16): located in, IDA PMID:15813749; IDA PMID:21768384; IDA PMID:9837814
- NUDT12 (nudix hydrolase 12): is active in, IBA | located in, IDA PMID:12790796; IEA
- PNPLA8 (patatin like domain 8, phospholipase A2): located in, IDA PMID:15695510; IEA
- PEX3 (peroxisomal biogenesis factor 3): located in, IDA; IMP PMID:12924628; IDA PMID:9922452; IEA
- MARF1 (meiosis regulator and mRNA stability factor 1): located in, IDA PMID:15932519; IEA
- HSD17B4 (hydroxysteroid 17-beta dehydrogenase 4): is active in, IBA | located in, IDA; IDA (part of prostate gland) PMID:15599942; NAS PMID:7487879; NAS PMID:9482850; 1 more
- SCP2 (sterol carrier protein 2): is active in, IBA | located in, IDA; IDA (part of skin fibroblast) PMID:1347505; IDA PMID:21375735; ISS; 1 more
- DNM1L (dynamin 1L): located in, EXP PMID:12499366; IDA PMID:12618434; IMP PMID:23921378; IEA
- ECH1 (enoyl-CoA hydratase 1): located in, NAS PMID:7558027; IEA
- PEX5 (peroxisomal biogenesis factor 5): located in, IDA PMID:11829486; IDA PMID:21375735; IDA PMID:7719337
- GNPAT (glyceronephosphate O-acyltransferase): located in, IDA PMID:15687349; NAS PMID:9459311; IEA
- EHHADH (enoyl-CoA hydratase and 3-hydroxyacyl CoA dehydrogenase): is active in, IBA | located in, IDA (part of liver) PMID:1651711; IDA (part of epithelial cell of proximal tubule) PMID:2895531; NAS PMID:8188243; IDA (part of epithelial cell of proximal tubule; part of liver) PMID:9053548; 2 more
- SOD1 (superoxide dismutase 1): is active in, IBA | located in, IDA (part of alveolar macrophage; part of epithelial cell of lung; part of fibroblast of lung; part of capillary endothelial cell; part of leukocyte) PMID:1332049; ISS; IEA
- NUDT7 (nudix hydrolase 7): is active in, IBA | located in, ISS; IEA
- PECR (peroxisomal trans-2-enoyl-CoA reductase): is active in, IBA | located in, IDA; IDA PMID:11669066; IEA
- NOS2 (nitric oxide synthase 2): located in, IDA PMID:12085352
- MPV17 (mitochondrial inner membrane protein MPV17): located in, NAS PMID:7957077
- ABCD1 (ATP binding cassette subfamily D member 1): located in, IDA PMID:10777694; IDA PMID:14533738; IDA PMID:17542813; IDA (part of corticotroph; part of pituitary gland; part of cardiac muscle tissue) PMID:17761426; 4 more
- ECI2 (enoyl-CoA delta isomerase 2): located in, IDA
- PMVK (phosphomevalonate kinase): located in, IDA PMID:17180682
- IDI1 (isopentenyl-diphosphate delta isomerase 1): is active in, IBA | located in, IDA PMID:17180682; IDA PMID:17202134; ISS; IEA

Genes annotated directly: located in, IEA (12):
- STING1 (stimulator of interferon response cGAMP interactor 1)
- PEX2 (peroxisomal biogenesis factor 2)
- ACOT8 (acyl-CoA thioesterase 8)
- GBF1 (golgi brefeldin A resistant guanine nucleotide exchange factor 1)
- SLC27A2 (solute carrier family 27 member 2)
- MTARC2 (mitochondrial amidoxime reducing component 2)
- HAO1 (hydroxyacid oxidase 1)
- XDH (xanthine dehydrogenase)
- A0ABJ7H8I7
- SERHL2 (serine hydrolase like 2)
- PAOX (polyamine oxidase)
- IDH2 (isocitrate dehydrogenase (NADP(+)) 2)

Genes annotated directly: located in, ISS; IEA (6):
- NUDT19 (nudix hydrolase 19)
- PTGR3 (prostaglandin reductase 3)
- RIDA (reactive intermediate imine deaminase A)
- PLAAT3 (phospholipase A and acyltransferase 3)
- FAR2 (fatty acyl-CoA reductase 2)
- TMEM135 (transmembrane protein 135)

Genes annotated directly: located in, ISS (4):
MGAT4A, MVK, SYT7, TKT

Genes annotated directly: is active in, IBA (7):
- ACOT2 (acyl-CoA thioesterase 2)
- CCDC33 (coiled-coil domain containing 33)
- PIK3C3 (phosphatidylinositol 3-kinase catalytic subunit type 3)
- DHRS4L1 (dehydrogenase/reductase 4 like 1 (pseudogene))
- DHRS4L2 (dehydrogenase/reductase 4 like 2)
- NUDT17 (nudix hydrolase 17)
- ACOT1 (acyl-CoA thioesterase 1)

Shown not to apply (8):
- ABCD4 : located in, IDA PMID:19010322; IDA PMID:27456980
- MIEF1 (mitochondrial elongation factor 1): located in, TAS PMID:23921378
- MIEF2 (mitochondrial elongation factor 2): located in, TAS PMID:23921378
- MPV17 : located in, IDA PMID:16582910
- MVD (mevalonate diphosphate decarboxylase): located in, IDA PMID:14972328
- MVK : located in, IDA PMID:14730012
- PMVK : located in, IDA PMID:14729858
- POMC (proopiomelanocortin)

Complexes and other annotated entities (1):
- Catalase complex: located in, IDA PMID:19479899

Further genes annotated to more specific terms (27):
NBR1, TTC1, USP30, MARCHF5, IMPDH2, PJVK, DAO, ACSL6, PEX5L, RAB8B, ATM, ATAD1, ACSL1, GRHPR, MGST1, FABP1, TMEM35A, HMGCR, DHRS7B, CNOT1, POMC, MAP2K2, CRYM, PXMP2, FNDC5,
ACSL3, GDAP1
